KMT2B (lysine methyltransferase 2B)
Homo sapiens, RegNetwork

Targets (3):
- ATXN1 (ataxin 1)
- PRPF40A (pre-mRNA processing factor 40A)
- SMAD3 (SMAD family member 3)
